Organism: Homo sapiens
Source: ChEA3 tissue library, lymphatic
Content: genes co-expressed with the factor in samples of this tissue

Co-expressed genes (300):
KIAA0586, KIN, ZFP30, ABRAXAS1, TTC21B, AACS, RP11-290H9.2, FAM204A, TIAM2, RASGRF2, RPS3AP26, PAPOLG, RPL23AP74, H2BC15, RP11-146N23.1, ABCB7, RPL7AP6, ZSCAN5A, RPL35AP35, RPL21P123, ADAM5, RP3-375P9.2, H4C16, GTF3C3, PLCG2,
LY75-CD302, ZNF283, TPT1P5, CCDC18, DACT3, RPL7AP30, PTMAP3, PLCD4, B3GALNT2, MTRNR2L10, RPS7P3, RPL13AP23, RPL21P9, RPL13AP3, CTD-2026G22.1, RP11-791G16.4, EIF4BP6, PLEKHJ1, VPS50, SLC4A8, RPL12P17, PHKG1, RPL19P21, TMOD3, USP25,
ZFX, CCSAP, ATP6V0A2, MIMS1, PEX1, RPS18P6, DPH5, LIX1L, BCL10, ARGFXP1, RP11-343H5.4, EEF1A1P13, TCFL5, CTD-2161E19.1, EIF4BP3, RPL12P32, RPS10P28, RPL21P11, RP11-501C14.9, DNAI4, AC073109.2, DDX19A, WDR31, CTDSPL2, LSM11,
TMF1, H3C1, RTCA, ARGFXP2, RPL7AP34, SGTB, ZEB1, RP11-568J23.1, RPL29P25, NAPG, PHLPP2, H4C9, RPL21P111, RP11-176H8.1, METTL6, ZNF490, RPL12P15, RPL7P52, RP11-849H4.2, RLF, PRXL2C, RP11-342F17.1, RPS3AP25, MTRNR2L5, ARGFX,
SHROOM4, EEF1A1P33, RPS3AP52, RP11-494M8.1, MCMDC2, ZNF845, KCNMB4, RPL4P5, MAPK9, RP11-941H19.2, CTC-451P13.1, RP11-570L14.1, RPL35P1, DYRK1A, CYP20A1, AMD1P4, NFKB1, OPRM1, RPS2P35, RP4-706A16.3, DDX6P1, RPL7L1, MARCKSL1P2, WDR36, LRRC75A,
RBM17P3, GRPEL2, S1PR3, THSD7A, RPL10AP5, ZYG11B, RPL7P15, TUBD1, PLCB1, KRAS, ZNF141, H4C2, CRPPA, ZNF543, RP11-8J23.1, EEF1A1P4, EEF1A1P11, RP11-159H22.1, ZNF468, ZNF674, RPL13P, RPL7AP58, H2BC11, CTC-359D24.3, PUS7,
ZNF714, RPS4XP8, RAD17, RP11-169L17.5, H2BC12, PLEKHA1, RP1-292B18.1, AC079834.1, RPL7P44, RPL29P33, RP11-507M3.1, WRN, CARNMT1, SPC24, KIF6, COA5, ABHD17B, RO60, RP4-595K12.1, ATE1, RP5-1000K24.2, RPL12P6, ZNF546, RP11-302M6.4, PHF20L1,
INTS6, TMEM210, RPL12P13, RP5-1063M23.3, KLHL24, RPS6P22, EIF2B2, SPRING1, IGBP1, WHAMMP2, RP3-486D24.1, RPL12P35, CTD-2090I13.3, MTRNR2L8, ZNF124, MACO1, AC093698.1, RPL31P49, RPL23AP75, AC009414.1, LYLDT1, H4C5, RPL4P2, BLACE, RP11-483G21.3,
RSBN1, AC008074.1, RPSAP8, MOCS3, RP11-780M14.1, RPS11P7, DIAPH2, EEF1A1P22, RPL9P18, H3C15, H3C14, TRNAU1AP, CUBN, GID4, GSTT4, LCORL, RPRD1A, PELI3, PAFAH1B2, SMIM31, RP11-364B6.2, CTD-2192J16.17, HSPA13, RPSAP61, UBE3D,
RP11-24H1.1, RPS4XP6, RPL7AP11, ACOXL, RPL37A, MFAP3, MID2, RPS18P12, H4C8, CTD-2568A17.1, ZNF85, CCDC148, EEF1DP7, GTF2IP7, RP11-347C12.3, LRRD1, RP11-53I6.1, HMGB1P13, RPL7P7, SYAP1, NSMCE2, BLCAP, DHX57, H3C13, C6orf141,
RP5-972B16.2, NVL, CEP192, CDK8, MTRNR2L3, RPL7P41, AARD, EEF1A1P17, CALCRL, LMBR1, AC010904.1, BCL7C, FAM149B1, UBA52P7, FKRP, MED17, AC004129.9, AC092798.2, AC009245.3, RP11-92K2.2, RP11-200A13.2, CTC-454I21.3, GAPDHP46, RCAN3, ZMYM4,
DNAL1, BAZ1A, FOXP1, TRIP11, EEF1A1P25, ZNF765, AC093724.2, HYKK, HSPD1P5, RP11-465B22.3, RPS3AP5, AP5S1, HNRNPA1P51, RPS2P4, WARS2, AC003080.4, RP11-462L8.2, KLHL5, RP11-484L7.1, RPS26P54, G2E3, CCDC117, RP11-531F16.3, VMA21, EBPL

Transcription factor: ZNF277 (zinc finger protein 277)
